GO term: polytene chromosome
Species: Danio rerio
Database: Gene Ontology annotations
Description: A type of chromosome in a polyploid cell, formed when multiple copies of homologous chromosomes are aligned side by side to give a giant chromosome in which distinct chromosome bands are readily visible.
Identifier: GO:0005700
Parent terms: is a chromosome
Aspect: cellular component
Evidence codes: IBA biological aspect of ancestor

Genes annotated directly (2):
- kmt5ab (lysine methyltransferase 5Ab): is active in, IBA
- kmt5aa (lysine methyltransferase 5Aa): is active in, IBA
